Gene list: MCM5
Species: Homo sapiens
Database: Harmonizome dataset MSigDB Cancer Gene Co-expression Modules
Description: minichromosome maintenance complex component 5. The protein encoded by this gene is structurally very similar to the CDC46 protein from S. cerevisiae, a protein involved in the initiation of DNA replication. The encoded protein is a member of the MCM family of chromatin-binding proteins and can interact with at least two other members of this family. The encoded protein is upregulated in the transition from the G0 to G1/S phase of the cell cycle and may actively participate in cell cycle regulation. [provided by RefSeq, Jul 2008] (NCBI Entrez Gene Database, 4174)
Link: http://www.broadinstitute.org/gsea/msigdb/cards/GNF2_MCM5
Set type: co-expressed gene
Association: gene-gene associations by co-expression of genes across collections of microarray samples
Measurement: gene expression by microarray or RNA-seq

Genes (61):
- CDCA8 (cell division cycle associated 8)
- NOP56 (NOP56 ribonucleoprotein)
- NUP62 (nucleoporin 62)
- U2SURP (U2 snRNP associated SURP domain containing)
- NDC80 (NDC80 kinetochore complex component)
- POLA2 (DNA polymerase alpha 2, accessory subunit)
- DUT (deoxyuridine triphosphatase)
- CPSF6 (cleavage and polyadenylation specific factor 6)
- MCM3 (minichromosome maintenance complex component 3)
- TYMS (thymidylate synthetase)
- SERBP1 (SERPINE1 mRNA binding protein 1)
- SF3B3 (splicing factor 3b subunit 3)
- SFPQ (splicing factor proline and glutamine rich)
- LMNB1 (lamin B1)
- IFT25 (intraflagellar transport 25)
- SSRP1 (structure specific recognition protein 1)
- MCM4 (minichromosome maintenance complex component 4)
- HNRNPU (heterogeneous nuclear ribonucleoprotein U)
- PA2G4 (proliferation-associated 2G4)
- HMGB2 (high mobility group box 2)
- SLBP (stem-loop histone mRNA binding protein)
- DTL (denticleless E3 ubiquitin protein ligase adapter)
- GINS2 (GINS complex subunit 2)
- MCUR1 (mitochondrial calcium uniporter regulator 1)
- VRK1 (VRK serine/threonine kinase 1)
- HAT1 (histone acetyltransferase 1)
- MCM7 (minichromosome maintenance complex component 7)
- HNRNPAB (heterogeneous nuclear ribonucleoprotein A/B)
- GINS1 (GINS complex subunit 1)
- HNRNPA3 (heterogeneous nuclear ribonucleoprotein A3)
- TRA2B (transformer 2 beta homolog)
- FEN1 (flap structure-specific endonuclease 1)
- SMC4 (structural maintenance of chromosomes 4)
- EXOSC8 (exosome component 8)
- DKC1 (dyskerin pseudouridine synthase 1)
- SKIC8 (SKI8 subunit of superkiller complex)
- LAS1L (LAS1 like ribosome biogenesis factor)
- TOP2A (DNA topoisomerase II alpha)
- PTBP1 (polypyrimidine tract binding protein 1)
- RBMX (RNA binding motif protein X-linked)
- EED (embryonic ectoderm development)
- RRM1 (ribonucleotide reductase catalytic subunit M1)
- PCNA (proliferating cell nuclear antigen)
- TOPBP1 (DNA topoisomerase II binding protein 1)
- APEX1 (apurinic/apyrimidinic endodeoxyribonuclease 1)
- DHX15 (DEAH-box helicase 15)
- ZWINT (ZW10 interacting kinetochore protein)
- SRI (sorcin)
- CENPM (centromere protein M)
- SRSF1 (serine and arginine rich splicing factor 1)
- NASP (nuclear autoantigenic sperm protein)
- MCM5 (minichromosome maintenance complex component 5)
- ANP32B (acidic nuclear phosphoprotein 32 family member B)
- DEK (DEK proto-oncogene)
- NOP14 (NOP14 nucleolar protein)
- NUP153 (nucleoporin 153)
- SMC1A (structural maintenance of chromosomes 1A)
- USP1 (ubiquitin specific peptidase 1)
- SNRPG (small nuclear ribonucleoprotein polypeptide G)
- MCM2 (minichromosome maintenance complex component 2)
- SUZ12 (SUZ12 polycomb repressive complex 2 subunit)
